Gene list: protein trimerization (GO:0070206)
Species: Danio rerio
Database: FishEnrichr library GO Biological Process GeneRIF
Set type: genes linked to the term through PubMed papers that mention both

Genes (10):
ctnnb1, gars1, guca1ab.1, mid1ip1l, net1, snx25, stra6, tlr5a, tlr5b, vtg1
